Organism: Homo sapiens
Source: ChEA3, ARCHS4 co-expression library
Content: the 300 genes whose expression follows the factor's most closely across public RNA-seq samples

Co-expressed genes (300):
ELOCP20, DST, NUFIP2, HERC1, APC, MACF1, EIF4B, MTCO1P52, NSD1, GTF2I, BIRC6, TNPO1, RNF169, PANK3, BLTP1, GTF3C4, ZC3H11A, NMTRS-TGA3-1, IGHD1-1, IGHD1-14, IGHD1-20, IGHD1-26, IGHD1-7, IGHD1OR15-1A, IGHD1OR15-1B,
IGHD2-21, IGHD4-11, IGHD4-17, IGHD4-23, IGHD4-4, IGHD4OR15-4A, IGHD4OR15-4B, IGHD5-12, IGHD5-18, IGHD5-24, IGHD5-5, IGHD5OR15-5A, IGHD5OR15-5B, IGHD6-13, IGHD6-19, IGHD6-25, IGHD6-6, IGHD7-27, IGHVIII-22-2, TRBD1, TRDD1, TRDD2, TRDD3, TRIM60P10Y, ELOCP4,
IGHD3OR15-3A, IGHD3OR15-3B, KRTAP5-14P, ELOCP13, TSPY21P, TSPY16P, YWHAEP2, MTND3P3, SPTAN1, IGHD2OR15-2A, IGHD2OR15-2B, ELOCP9, ICE1, NF1, CDY8P, CLTC, USP34, TRIP12, DDX17, WDFY3, XPO1, SACS, AKAP11, UBR4, MTND3P20,
USP24, PTAR1, CKAP5, CAPRIN1, ELOCP10, ELOCP34, IGKV2D-36, CSDE1, ECPAS, UBR3, MKLN1, DYNC1H1, CRIPTOP1, UBR5, DDX6, MED13, CAND1, SFPQ, HNRNPU, STRN, HUWE1, ZYG11B, NR2C2, USP9YP24, PLCG2,
IPO7, DMXL1, CACNA2D1, PJA2, KIDINS220, BRK1P2, TCF20, AFF4, DICER1, ANK2, IGHVII-67-1, SERF2, RANBP2, PRKDC, OPA1, RBAK, ATG2B, DHX9, CEP170, UBQLN1, RLIM, TRRAP, CANX, VPS13D, LNPEP,
TAOK1, HECTD1, TRAJ53, SCAF8, RIF1, KIF1B, TPP2, FEM1B, ALMS1, FAM168B, ELOCP17, SCRN1, CAMSAP1, PCM1, ENTREP1, CLASP1, HECTD4, ERBIN, SPTBN1, MDN1, ARMC8P1, CNOT1, NRSN1, BLTP2, RBM12B,
ZBTB10, RBMY2UP, GNG5, KMT2C, LRPPRC, SP1, PPP1R3D, BPTF, CHML, MIB1, DENND11, CAMSAP2, BCLAF1, YEATS2, TMOD2, WNK1, CLASP2, ZBTB18, UBE2V1P7, SESN3, ARHGAP5, PAFAH1B1, MED13L, PRRC2B, ARHGEF12,
RBFOX2, RBM12, ATP8A1, NUP153, CHD8, KDM3B, ASCC3, SMG1, ARHGAP21, UHMK1, MAP2, PDS5A, ARHGAP35, DYRK1A, USP7, FAT3, ATP11B, MYCBP2, KRTCAP2, ZNF664, PSD3, WDR82, YLPM1, CREBZF, KDM1A,
YWHAG, VPS13C, PTPN11, TRIM2, AP2B1, NUP205, MYDGF, ZNF24, LAMTOR4, NSD2, LRBA, RNASEK, CEP192, DNAJC13, AHCTF1, ZNF704, SH3BGRL3, SECISBP2L, NUCKS1, ZDHHC22, ANAPC1, AKT3, USP49, G3BP2, TPR,
EIF4G2, GTF3C1, HERC2, ZKSCAN8, PURB, ABHD17AP7, QKI, USP9X, PLCB1, CHD4, SMARCAD1, PRPF8, NEO1, PCNX1, CEP55, ARFGEF1, MPDZ, TRIO, TMPO, ZNF544, QSER1, SETX, ATP9A, TOPBP1, MGA,
RC3H2, ZBTB37, TOMM70, CELF1, ROMO1, MYSM1, FAM168A, NCOA2, MTMR4, OSBPL8, UQCR11, ZNF473, ASXL2, HP1BP3, ELOCP11, ELOCP16, USP32, PSMA7, ZDHHC20, ADAM22, KDM3A, NCKAP1, CERS6, SMAD4, FUBP1,
GUCY1A2, BMPR2, BRI3, ACACA, DOP1A, GSK3B, SRSF1, CIB1, TIMM17B, FIGN, KDM5B, TNKS, GTF2IP4, ANKFY1, ASH1L, PRR14L, ATP6V1F, ANKRD50, NLGN1, ATP6V0E1, BRWD1, BTBD1, EPS15, MYRIP, RPRD1A

Transcription factor: ZNF510 (zinc finger protein 510)
